# meiosis I

Organism: Candida albicans SC5314
Source: Gene Ontology annotations
Aspect: biological process
Evidence codes: IEA electronic annotation

The first meiotic nuclear division in which homologous chromosomes are paired and segregated from each other, producing two haploid daughter nuclei.

Genes annotated directly (1):
- CAALFM_C504790CA (uncharacterized protein): acts upstream of or within, IEA

Further genes annotated to more specific terms (35):
CAALFM_CR02680WA, RAD57, HTA1, CAALFM_CR01790CA, PPH21, CAALFM_C207530CA, TPD3, MPH1, BUB1, CAALFM_C101180CA, CAALFM_C111250WA, SPO11, IPL1, RAD50, TOP2, RAD54, RDH54, CDC5, CAALFM_C402820WA, CAALFM_C406150CA, MSH3, CDC28, CAALFM_C304040WA, CAALFM_C600770CA, CAALFM_C600540WA,
SKP1, CAALFM_CR10180WA, DLH1, CAALFM_C205900WA, RAD51, RAD1, CAALFM_C112840WA, HRR25, TEL1, MRE11

Identifier: GO:0007127
Synonyms: meiosis I nuclear division
Parent terms: is a meiosis I cell cycle process; is a meiotic nuclear division
Child terms with annotated genes: reciprocal meiotic recombination (24); dynein-driven meiotic oscillatory nuclear movement (1); homologous chromosome segregation (13)
